# intercellular canaliculus

Organism: Mus musculus
Source: Gene Ontology annotations
Aspect: cellular component
Evidence codes: IBA biological aspect of ancestor; IDA direct assay; IEA electronic annotation; ISO sequence orthology

An extremely narrow tubular channel located between adjacent cells. An instance of this is the secretory canaliculi occurring between adjacent parietal cells in the gastric mucosa of vertebrates.

Genes annotated directly (10):
- Tjp1 (tight junction protein 1): located in, IDA PMID:12068294
- Abcc2 (ATP-binding cassette, sub-family C member 2): located in, IDA PMID:12068294
- Mtdh (metadherin): located in, ISO
- Stard10 (StAR related lipid transfer domain containing 10): is active in, IBA | located in, IDA (part of liver) PMID:23200860
- Abcb1b (ATP-binding cassette, sub-family B member 1B): located in, IDA PMID:12068294; IEA
- Mmp13 (matrix metallopeptidase 13): located in, ISO
- Abcb11 (ATP-binding cassette, sub-family B member 11): located in, IDA PMID:12068294; IDA (part of liver) PMID:23200860; IDA (part of bile canaliculus) PMID:23200860
- Dpp4 (dipeptidylpeptidase 4): located in, IDA PMID:12068294
- Abcb4 (ATP-binding cassette, sub-family B member 4): located in, IDA PMID:12068294; IEA
- Abcb1a (ATP-binding cassette, sub-family B member 1A): located in, IDA PMID:12068294; IEA

Identifier: GO:0046581
Parent terms: is a cell-cell junction
